Organism: Mus musculus
Source: miEAA, miRWalk GO mature

microRNAs (1):
mmu-miR-124-3p

microRNA set: GO0060539 diaphragm development
